prevalent
Homo sapiens, Harmonizome dataset GeneRIF Biological Term Annotations

Set type: biological term
Association: gene-biological term associations from literature-supported statements describing functions of genes
Measurement: association by literature curation

Genes (287):
ABCG2, ACADS, ACE, ACE2, ADD1, ADIPOQ, ADRA1B, ADRA1D, AGER, AGL, AGPAT2, AHSG, ALK, ALOX15, ANOS1, APBA1, APOA5, APOC3, APOE, APP, AQP4, AR, ATP7B, ATXN1, ATXN2,
ATXN3, AVP, BGLAP, BRAF, BRCA1, BRCA2, BRINP1, C3, C9orf72, CA9, CACNA1A, CARM1, CBS, CCND2, CCR5, CD38, CDIPT, CDKN2A, CDKN2B, CERKL, CETP, CFH, CFTR, CHEK2, CHRNA7,
CIITA, CKB, CLU, COL1A1, COL9A3, COMP, CORIN, CPT1A, CRH, CRLF2, CRP, CSF3R, CXCL8, CXCR4, CYP11B1, CYP17A1, CYP1B1, CYP21A2, CYP2B6, DAB2, DEFA1, DEFA3, DEFB4A, DISC1, DNMT3A,
DRD2, DRD4, DSC2, DSG2, DUSP1, EDNRB, EGFR, ENPP1, ENTPD1, ERBB2, ERCC5, ERG, ESR1, F13A1, F2, F5, F7, F9, FAP, FASLG, FAT1, FBN1, FBP1, FBXW7, FCGR2A,
FGF23, FGFR3, FGG, FHIT, FKRP, FLG, FLT3, FMR1, G6PD, GABRG2, GAS6, GBA1, GCK, GGT2P, GH1, GHRHR, GHRL, GJB2, GJB3, GJB6, GLA, GLB1, GNAS, GPT, GSK3A,
HADHA, HBB, HCP5, HFE, HLA-A, HLA-B, HLA-C, HLA-DQB1, HLA-DRB1, HLA-G, HNF1A, HNF1B, HOXB13, HP, HSF1, HTR2A, ID2, IFNL3, IGF1, IGF1R, IGF2, IGFALS, IGFBP1, IL10, IL18,
IL1B, IL4, IL4R, IL6, IRS2, JAK2, KCNJ11, KCNJ5, KIR2DL3, KIT, KRAS, KRT1, LCN2, LDLR, LEPR, LMNA, LPA, LRRK2, MAP3K14, MAPK1, MAPK3, MAT1A, MECP2, MEFV, MEN1,
MIR328, MMAA, MMACHC, MMP1, MMP8, MT-TL1, MTHFR, MTTP, MUTYH, MYC, MYOC, NCOA4, NEUROG1, NF2, NOD2, NOS3, NOTCH3, NPHP4, NPHS2, NPPB, NRAS, NTRK1, NTRK2, NTRK3, PAH,
PALB2, PCSK1, PDGFB, PIK3R1, PIM1, PLN, PML, POLG, PPARA, PPARG, PPOX, PPP1R3A, PRG4, PRNP, PROC, PROP1, PRSS1, PSEN1, PSMD10, PTCH1, PTEN, PTH, PTPN11, PYY, RARB,
RARRES2, RBP3, RDH5, RET, RGS2, RLN2, ROR1, ROS1, RP1, RP2, RPGR, RS1, RUNX3, RYR1, SCN1A, SCN1B, SDHA, SERPINA1, SERPINC1, SERPINE1, SETBP1, SF3B1, SGCG, SLC19A1, SLC25A13,
SLC4A1, SLC5A5, SLC6A4, SMAD4, SMPD1, SOD2, SPG7, SPINK1, SPP1, SRD5A2, STAR, STS, TACR2, TERT, TET2, TGFB1, TGFB2, THBD, THRB, TIMP1, TIMP2, TLR2, TMPRSS2, TNF, TNNI3,
TP53, TP63, TPMT, TRIB3, TTF1, TTR, TWIST1, TYR, VHL, XIAP, XPC, ZFHX3
